Organism: Homo sapiens
Source: ChEA3 tissue library, prostate
Content: genes co-expressed with the factor in samples of this tissue

Co-expressed genes (300):
USP8, APOL6, ZNF26, TRIM38, XAF1, YIPF4, DDX60L, FOXP1, HLA-DQA1, HNRNPA1P54, REL, ALPK1, NABP1, PLCE1, MX2, NEDD9, SSTR2, HACD4, ZNF333, NEGR1, PRDM5, BAZ2B, PPARA, INTS6, EFHC1,
CLEC2D, ZNF224, RBMS3, ANKRD36, POU5F2, TRIM13, ITK, KLF8, B4GALNT2, ASPA, TIAM2, ARHGAP15, CCDC66, NXNL2, ZNF506, CCDC122, HSD17B2, ZNF493, FBXL2, MBD5, GPR82, CFLAR, ZNF292, ABCA9, THADA,
TBCK, TCAF2, TCF4, PARP8, RASGEF1B, RORA, CARINH, INTU, EPB41L4A, TYW5, PLEKHA5, MAGI2, ABCA6, PLA2R1, SLFN12L, SPATA6L, SPEF2, TEX9, KIN, CEP68, TIGD1, INO80D, ADAM32, CRYBB2P1, CACNB4,
ZDHHC15, SHROOM4, NOPCHAP1, LRP2BP, GREM1, ZNF660, CTD-2554C21.2, LHFPL5, EMP2, WHAMMP2, RP11-646I6.3, ADH4, LRCH3, GPR155, ZC3H8, PCDHA4, AHI1, AKAP19, APOL4, OLA1P3, HOOK3, ERVW-1, ANKRD12, ICA1L, CARD8,
FAM221A, RBMS1, CLK4, TPH2, KCNJ15, GPLD1, WTIP, FRA10AC1, RP11-455G16.1, ABL2, ANKLE1, TET2, ZEB2, ZFP14, FAM47E, KYNU, NPHP3, MYO9A, PLEKHH2, ANKRD36B, ABRAXAS1, UACA, FGF13, FER, KIR3DX1,
LRRN3, SERPINB9, TMC2, FRK, SHC4, AOPEP, PREX2, N4BP2L2, ADGRE2, RUFY3, MCFD2, ATXN3, PXYLP1, KLRD1, PARP14, HELB, ZNF397, CLN5, SAMD9L, CDKL5, ZNF37BP, CC2D2A, SYTL4, DDHD1, ZNF562,
C4BPB, RGPD5, WHAMMP3, UGGT2, RP11-226E21.4, ADAM28, PDE6A, RP11-9J18.1, MED28, FNTA, EFCAB13, SLC35E3, ARL10, RHOQ, POC1B, EFCAB6, EIF2AK2, AKR1B15, LRRTM2, ABI2, WDPCP, SMAD2, GTF2IRD2, CYB5R4, MPPED2,
GSTM2, MTRFR, FAM241A, SHPRH, ODF2L, YAF2, KCNE4, KATNAL2, PTCHD1, CHST12, RUNX1T1, ADCY2, RPAP2, BNC2, CNOT6L, ITGA1, CAPS2, ZNF233, RABGAP1L, LINC02898, CPLANE1, GPALPP1, ZNF655, GPM6B, KLHL6,
DYNAP, IGFL4, CCDC169, AC073333.1, TOGARAM2, ACOT11, CSMD3, CD302, KIAA0825, OPHN1, PNISR, DAB2, CA5B, NPAP1, AGO3, ZNF280D, CHD9, CCDC30, TRMT9B, CREBRF, INO80C, SOS1, ZNF37A, KCNV1, RPS6KA5,
NIBAN3, ARID1B, PLAGL1, SORBS2, FSIP2, SCHIP1, BBIP1, ARL17B, ABCA5, ZSCAN30, PPP5D1P, REV3L, IRAK1BP1, ASB3, PPP2R2B, ZNF519, IGSF6, SANBR, CENPC, SLMAP, ACSM2A, MIPOL1, MTO1, DMTF1, AMN1,
ZNF662, FLRT2, ATP10B, TESPA1, ALG11, CATSPER2, HTRA4, ATP9B, ZC3H11D, C12orf76, SECISBP2, TTC7B, MCF2L2, LAMA4, MTMR10, GALR1, CFAP44, PTH2R, SLC14A2, CHP2, SKIL, RP11-749H20.3, GSAP, RICTOR, LCLAT1,
HTN1, PDE11A, NKTR, PHC3, DELEC1, RP11-307A17.2, ATF7IP2, FBXO15, MEIS1, CEP112, BICC1, CCDC144A, ZNF439, ZNF486, SOD2, CCDC125, CYP3A5, LTO1, USP49, NEDD4, MYORG, HLA-L, MACROD2, KCNK6, PBX1

Transcription factor: SP100 (SP100 nuclear body protein)
